Organism: Rattus norvegicus
Source: SMPDB, Enrichment Map gene sets
Note: members projected from human orthologs

Genes (28):
Adra1a, Atp1a1, Atp1a2, Atp1a3, Atp1a4, Atp1b1, Atp1b2, Atp1b3, Cacna1a, Cacna2d2, Cacnb1, Chrna4, Chrnb2, Cyp1a2, Drd1, Fxyd2, Grin1, Grin2a, Htr1a, Kcnd2, Oprm1, Pcsk2, Pomc, Scn10a, Scn1b,
Slc6a2, Slc6a3, Slc6a4

Pathway: Lidocaine (Local Anaesthetic) Action Pathway
Identifier: SMP0000398
